Organism: Sus scrofa
Source: Gene Ontology annotations
Aspect: biological process
Evidence codes: IEA electronic annotation; ISS sequence or structural similarity

Genes annotated directly (2):
- STAT5B (signal transducer and activator of transcription 5B): involved in, ISS
- STAT5A (signal transducer and activator of transcription 5A): involved in, ISS

Genes annotated directly: involved in, IEA (4):
- HOXA5 (homeobox A5)
- HSPA9 (heat shock protein family A (Hsp70) member 9)
- LDB1 (LIM domain binding 1)
- MAFB (MAF bZIP transcription factor B)

GO term: negative regulation of erythrocyte differentiation
Any process that stops, prevents, or reduces the frequency, rate or extent of erythrocyte differentiation.
Identifier: GO:0045647
Synonyms: down regulation of erythrocyte differentiation; down-regulation of erythrocyte differentiation; downregulation of erythrocyte differentiation; negative regulation of RBC differentiation; negative regulation of red blood cell differentiation
Parent terms: is a negative regulation of myeloid cell differentiation; is a regulation of erythrocyte differentiation
Regulates: negatively regulates erythrocyte differentiation
